Organism: Xenopus laevis
Source: Gene Ontology annotations
Aspect: biological process
Evidence codes: IMP mutant phenotype

Genes annotated directly (1):
- rara.S (retinoic acid receptor alpha S homeolog): acts upstream of or within, IMP PMID:9053313

GO term: central nervous system neuron axonogenesis
Generation of a long process from a neuron whose cell body resides in the central nervous system. The process carries efferent (outgoing) action potentials from the cell body towards target cells.
Identifier: GO:0021955
Parent terms: is a axonogenesis; part of central nervous system neuron development
